Gene set: purine ribonucleotide transport
Species: Homo sapiens
Database: Harmonizome dataset GO Biological Process Annotations
Description: The directed movement of a purine ribonucleotide, any compound consisting of a purine ribonucleoside (a purine organic base attached to a ribose sugar) esterified with (ortho)phosphate, into, out of or within a cell. (Gene Ontology, GO_0015868)
Link: http://amigo.geneontology.org/amigo/term/GO:0015868
Set type: biological process
Association: gene-biological process associations from curated gene annotations
Measurement: association by literature curation

Genes (7):
- CALHM1 (calcium homeostasis modulator 1)
- GJA1 (gap junction protein alpha 1)
- SLC25A17 (solute carrier family 25 member 17)
- SLC25A24 (solute carrier family 25 member 24)
- SLC25A42 (solute carrier family 25 member 42)
- SLC25A6 (solute carrier family 25 member 6)
- SLC35B2 (solute carrier family 35 member B2)
